protein aggregate center
Candida albicans SC5314, Gene Ontology annotations

Reversible aggregate of misfolded proteins and chaperones formed to shield thermosensitive proteins from degradation until conditions allow disaggregation and refolding.

Identifier: GO:0140453
Synonyms: protein aggregate centre
Parent terms: is a intracellular membraneless organelle
Aspect: cellular component
Evidence codes: IEA electronic annotation

Genes annotated directly: located in, IEA (14):
PTP3, CAALFM_C601460CA, GBP2, HSP90, SIS1, RHO1, SSA2, SSZ1, NRP1, URA3, YDJ1, SSB1, HSP104, ZUO1
